PMC7418153 F2
Homo sapiens, Enrichr library PFOCR Pathways 2023

Study: PMC7418153
Set type: genes read from a pathway figure of a published paper
Resource: https://pfocr.wikipathways.org/

Genes (9):
RYK, CDC42, RAC1, NR1I4, CA2, RHOA, DAAM1, PTK7, PLP2
